GO term: heme biosynthetic process
Species: Candida albicans SC5314
Database: Gene Ontology annotations
Description: The chemical reactions and pathways resulting in the formation of heme, any compound of iron complexed in a porphyrin (tetrapyrrole) ring, from less complex precursors.
Identifier: GO:0006783
Synonyms: haem biosynthesis; haem biosynthetic process; heme anabolism; heme biosynthesis; heme formation; heme synthesis
Parent terms: is a porphyrin-containing compound biosynthetic process; is a heme metabolic process; is a pigment biosynthetic process
Child terms with annotated genes: heme A biosynthetic process (2); siroheme biosynthetic process (2)
Aspect: biological process
Evidence codes: IBA biological aspect of ancestor; IEA electronic annotation; IMP mutant phenotype; ISS sequence or structural similarity

Genes annotated directly (7):
- CAALFM_C210860CA (uroporphyrinogen decarboxylase): involved in, IBA
- CAALFM_C502040WA (protoheme IX farnesyltransferase): acts upstream of or within, IEA
- HEM1 (5-aminolevulinate synthase): acts upstream of or within, IMP PMID:15893902 | involved in, IBA
- HEM14 (oxygen-dependent protoporphyrinogen oxidase): acts upstream of or within, ISS PMID:15469520
- HEM15 (ferrochelatase): acts upstream of or within, ISS PMID:15469520 | involved in, IBA
- HEM2 (porphobilinogen synthase): involved in, IBA
- HEM3 (hydroxymethylbilane synthase): acts upstream of or within, IMP PMID:2671651; IMP PMID:1879944; ISS PMID:2671651 | involved in, IBA

Further genes annotated to more specific terms (3):
- COX15 (Cox15p)
- MET1 (uroporphyrinogen-III C-methyltransferase)
- MET8 (bifunctional precorrin-2 dehydrogenase/sirohydrochlorin ferrochelatase)
